alpha-2B adrenergic receptor binding
Bos taurus, Gene Ontology annotations

Binding to an alpha-2B adrenergic receptor.

Identifier: GO:0031695
Parent terms: is a adrenergic receptor binding
Aspect: molecular function
Evidence codes: IEA electronic annotation

Genes annotated directly (1):
- APLP1 (amyloid beta precursor like protein 1): enables, IEA
